Organism: Rattus norvegicus
Source: Gene Ontology annotations
Aspect: biological process
Evidence codes: IBA biological aspect of ancestor; IDA direct assay; IEA electronic annotation; IMP mutant phenotype; ISO sequence orthology; ISS sequence or structural similarity; TAS traceable author statement

Genes annotated directly (21):
- Arl14 (ARF like GTPase 14): involved in, IEA
- Brsk1 (BR serine/threonine kinase 1): acts upstream of or within, ISO | involved in, ISS; IBA; IEA; ISO
- Brsk2 (BR serine/threonine kinase 2): acts upstream of or within, ISO | involved in, ISS; IBA; ISO
- Cdc42 (cell division cycle 42): involved in, TAS PMID:12610628; IBA
- Crb2: involved in, IEA; ISO
- Ephb1 (Eph receptor B1): involved in, ISS; IEA; ISO
- Exoc4 (exocyst complex component 4): involved in, IMP PMID:19383721
- Fam89b (family with sequence similarity 89, member B): involved in, ISS; IBA; IEA; ISO
- Fez1 (fasciculation and elongation protein zeta 1): involved in, IMP PMID:17173861
- Gsk3b (glycogen synthase kinase 3 beta): involved in, IDA PMID:12610628; IMP (occurs in hippocampal neuron) PMID:15652487
- Igf1r (insulin-like growth factor 1 receptor): involved in, IMP PMID:16845384
- Mark2 (microtubule affinity regulating kinase 2): involved in, ISS; ISO
- Pak1 (p21 (RAC1) activated kinase 1): involved in, IMP PMID:20395366
- Phldb2 (pleckstrin homology-like domain, family B, member 2): involved in, IEA; ISO
- Prickle1: involved in, IBA; ISO
- Prkcz (protein kinase C, zeta): involved in, IMP PMID:11525734; IBA
- Rab11fip2 (RAB11 family interacting protein 2): involved in, IEA; ISO
- Scrib: involved in, IEA
- Slc9a6 (solute carrier family 9 member A6): involved in, ISS; ISO
- Stk11 (serine/threonine kinase 11): involved in, IMP PMID:24643070; IEA; ISS; IBA; 1 more
- Tsc2 (TSC complex subunit 2): involved in, IMP PMID:20530489

Genes annotated directly: acts upstream of or within, ISO (17):
Ccdc85c, Crk, Shh, Coro7, Ust, Crkl, Pkd1, Kcnj8, Kcnq2, Kif26b, Diaph3, Myo9b, Cfl1, Wee1, Map2, Jam3, Wnt7a

Genes annotated directly: involved in, ISO (5):
- Alpk2 (alpha-kinase 2)
- Clasp1 (cytoplasmic linker associated protein 1)
- Clasp2 (cytoplasmic linker associated protein 2)
- Nek3 (NIMA-related kinase 3)
- Sdccag8 (SHH signaling and ciliogenesis regulator SDCCAG8)

Genes annotated directly: involved in, IBA (6):
ENSRNOG00000066330, Pard3, Prkci, Rhoq, Rhou, Rhov

Further genes annotated to more specific terms (91):
- AABR07028615.1
- Amot (angiomotin)
- Amotl1 (angiomotin-like 1)
- Amotl2 (angiomotin like 2)
- Arf6 (ARF GTPase 6)
- Arhgef2 (Rho/Rac guanine nucleotide exchange factor 2)
- Bccip (BRCA2 and CDKN1A interacting protein)
- Camsap3 (calmodulin regulated spectrin-associated protein family, member 3)
- Ccdc57 (coiled-coil domain containing 57)
- Ccdc66 (coiled-coil domain containing 66)
- Ccl19 (C-C motif chemokine ligand 19)
- Ccl21 (C-C motif chemokine ligand 21)
- Cdk5rap2 (CDK5 regulatory subunit associated protein 2)
- Cenpa (centromere protein A)
- Crb1
- Crtam (cytotoxic and regulatory T cell molecule)
- Cyp26b1 (cytochrome P450, family 26, subfamily b, polypeptide 1)
- Cyth1 (cytohesin 1)
- Cyth3 (cytohesin 3)
- Dctn1 (dynactin subunit 1)
- Dock2 (dedicator of cytokinesis 2)
- Dock7 (dedicator of cytokinesis 7)
- Dynlt1 (dynein light chain Tctex-type 1)
- Enkd1 (enkurin domain containing 1)
- Fat1 (FAT atypical cadherin 1)
- Fbf1 (Fas binding factor 1)
- Fermt1 (FERM domain containing kindlin 1)
- Fgf10 (fibroblast growth factor 10)
- Fgf13 (fibroblast growth factor 13)
- Foxf1 (forkhead box F1)
- Foxj1 (forkhead box J1)
- Frmd4a (FERM domain containing 4A)
- Frmd4b (FERM domain containing 4B)
- Fscn1 (fascin actin-bundling protein 1)
- Gja1 (gap junction protein, alpha 1)
- Golph3 (golgi phosphoprotein 3)
- Gpsm1 (G-protein signaling modulator 1)
- Gpsm2 (G-protein signaling modulator 2)
- Hdac3 (histone deacetylase 3)
- Hes1 (hes family bHLH transcription factor 1)
- Hes5 (hes family bHLH transcription factor 5)
- Hey1 (hes-related family bHLH transcription factor with YRPW motif 1)
- Htt (huntingtin)
- Ift20 (intraflagellar transport 20)
- Inppl1 (inositol polyphosphate phosphatase-like 1)
- Itgb1 (integrin subunit beta 1)
- Kat5 (lysine acetyltransferase 5)
- Lama1 (laminin subunit alpha 1)
- Llgl1
- Map1b (microtubule-associated protein 1B)
- Map4 (microtubule-associated protein 4)
- Mapre1 (microtubule-associated protein, RP/EB family, member 1)
- Mcph1 (microcephalin 1)
- Misp (mitotic spindle positioning)
- Mos (MOS proto-oncogene, serine/threonine kinase)
- Msn (moesin)
- Myh9 (myosin, heavy chain 9)
- Myo18a (myosin XVIIIa)
- Myo9a (myosin IXA)
- Ndc80 (NDC80 kinetochore complex component)
- Nde1 (nudE neurodevelopment protein 1)
- Ndel1 (nudE neurodevelopment protein 1-like 1)
- Nherf1 (NHERF family PDZ scaffold protein 1)
- Nsfl1c (NSFL1 cofactor)
- Numa1 (nuclear mitotic apparatus protein 1)
- Ophn1 (oligophrenin 1)
- Pafah1b1 (platelet-activating factor acetylhydrolase 1b, regulatory subunit 1)
- Patj
- Pax6 (paired box 6)
- Pkhd1 (PKHD1 ciliary IPT domain containing fibrocystin/polyductin)
- Ptk7 (protein tyrosine kinase 7)
- Rab10 (RAB10, member RAS oncogene family)
- Rhoa (ras homolog family member A)
- Sapcd2 (suppressor APC domain containing 2)
- Sh3bp1 (SH3-domain binding protein 1)
- Sipa1l3 (signal-induced proliferation-associated 1 like 3)
- Ska1 (spindle and kinetochore associated complex subunit 1)
- Ska2 (spindle and kinetochore associated complex subunit 2)
- Ska3 (spindle and kinetochore associated complex subunit 3)
- Spag5 (sperm associated antigen 5)
- Spag6l (sperm associated antigen 6-like)
- Spdl1 (spindle apparatus coiled-coil protein 1)
- Spry1 (sprouty RTK signaling antagonist 1)
- Spry2 (sprouty RTK signaling antagonist 2)
- Syne4 (spectrin repeat containing nuclear envelope family member 4)
- Tcf15 (transcription factor 15)
- Traf3ip2 (Traf3 interacting protein 2)
- Ttc8 (tetratricopeptide repeat domain 8)
- Ubxn2b (UBX domain protein 2B)
- Wnt5a (Wnt family member 5A)
- Zw10 (zw10 kinetochore protein)

GO term: establishment of cell polarity
The specification and formation of anisotropic intracellular organization or cell growth patterns.
Identifier: GO:0030010
Synonyms: cell polarization
Parent terms: is a establishment or maintenance of cell polarity
Child terms with annotated genes: establishment of lymphocyte polarity (8); establishment of cell polarity involved in ameboidal cell migration (3); establishment of neuroblast polarity (3); establishment of spindle orientation (42); establishment of monopolar cell polarity (24); establishment of bipolar cell polarity (2); establishment of epithelial cell polarity (34)
